# positive regulation of chemotaxis

Organism: Sus scrofa
Source: Gene Ontology annotations
Aspect: biological process
Evidence codes: IEA electronic annotation; ISS sequence or structural similarity

Any process that activates or increases the frequency, rate or extent of the directed movement of a motile cell or organism in response to a specific chemical concentration gradient.

Genes annotated directly (3):
- F2RL1 (F2R like trypsin receptor 1): involved in, ISS; IEA
- PPM1F (protein phosphatase, Mg2+/Mn2+ dependent 1F): involved in, ISS; IEA
- TGFB1 (transforming growth factor beta 1): involved in, ISS; IEA

Genes annotated directly: involved in, IEA (9):
CCL26, CXCL12, PDGFB, PDGFRA, PDGFRB, RARRES2, STX4, THBS1, TREM2

Further genes annotated to more specific terms (63):
ADAM10, ADAM17, AIF1, AKIRIN1, C3AR1, C5AR1, CALR, CCL19, CCL3L1, CCR1, CCR2, CCR6, CD74, CDH13, CMKLR1, CREB3, CSF1, CX3CR1, CXCL8, DSCAM, EDN2, F3, F7, FGD4, FGF16,
FGF18, FGFR1, GAS6, GJA1, HSPB1, IL12A, IL16, IL23A, KDR, LOC100737180, LOC110260995, MCU, MDK, MET, MOSPD2, MSTN, NRP1, NTRK3, OXSR1, P2RX4, PERP, PGF, PRKD2, PTK2B, PTN,
S100A14, SCG2, SERPINE1, SLIT2, TNFSF18, VEGFA, VEGFB, VEGFC, VEGFD, WNK1, WNT5A, XCL1, ZNF580

Identifier: GO:0050921
Synonyms: up regulation of chemotaxis; up-regulation of chemotaxis; upregulation of chemotaxis
Parent terms: is a positive regulation of response to external stimulus; is a positive regulation of locomotion; is a regulation of chemotaxis
Regulates: positively regulates chemotaxis
Child terms with annotated genes: positive regulation of leukocyte chemotaxis (48); positive regulation of axon extension involved in axon guidance (3); positive regulation of negative chemotaxis (1); positive regulation of positive chemotaxis (15); positive regulation of smooth muscle cell chemotaxis (3); positive regulation of cell chemotaxis to fibroblast growth factor (2); positive regulation of astrocyte chemotaxis (1); positive regulation of endothelial cell chemotaxis (9)
